Organism: Mus musculus
Source: miEAA, GO Annotations indirect mature

microRNAs (20):
mmu-miR-27a-3p, mmu-miR-124-3p, mmu-miR-27b-3p, mmu-miR-362-3p, mmu-miR-1903, mmu-miR-149-5p, mmu-miR-20b-5p, mmu-miR-340-5p, mmu-miR-128-3p, mmu-miR-26a-5p, mmu-miR-207, mmu-miR-106a-5p, mmu-miR-3087-3p, mmu-miR-199a-5p, mmu-miR-1193-3p, mmu-miR-381-3p, mmu-miR-362-5p, mmu-miR-539-3p, mmu-miR-329-3p, mmu-miR-367-3p

microRNA set: neutrophil migration (GO:1990266)
